# Fanconi anemia, complementation group W

Organism: Homo sapiens
Source: GenCC gene-disease validity submissions

Genes (1):
- RFWD3 (ring finger and WD repeat domain 3): limited (autosomal recessive, Ambry Genetics); limited (unknown, Labcorp Genetics (formerly Invitae)) PMID:28691929; moderate (autosomal recessive, PanelApp Australia) PMID:28691929 PMID:38058754

Identifier: MONDO:0044325
